Organism: Mus musculus
Source: miEAA, miRBase Seed family mature

microRNAs (1):
- mmu-miR-693-5p

microRNA set: AGCCACA
